Organism: Bos taurus
Source: Gene Ontology annotations
Aspect: biological process
Evidence codes: IEA electronic annotation

Genes annotated directly (1):
- APEX1 (apurinic/apyrimidinic endodeoxyribonuclease 1): involved in, IEA

GO term: telomere maintenance via base-excision repair
A telomere maintenance process that occurs by base-excision repair of telomeric DNA in response to DNA damage. Telomeric sequences are particularly susceptible to oxidative DNA damage, due to their G-rich nature.
Identifier: GO:0097698
Parent terms: is a base-excision repair; is a telomere maintenance in response to DNA damage
